Organism: Homo sapiens
Source: Harmonizome dataset Allen Brain Atlas Prenatal Human Brain Tissue Gene Expression Profiles
Set type: tissue
Association: gene-tissue associations by differential expression of gene across tissues
Measurement: gene expression by microarray

High expression (667):
TMEM163 BHMT TRHDE LOC389332 DYRK2 MAP3K4 CES5A NTNG2 DERA KCNJ8 CAMK2N1 DSE NR4A2 RPS6KA2 B2M GAST LMOD3 SERBP1 HTR2C GNB4 KCTD1 NPPA TG LMO4 IL12RB2
GNG2 TOM1L1 GRK3 VWA5A PATL2 DMRT2 ZNF804A HOMER1 CDH10 ZDHHC8BP TAL2 ACTRT3 GRIK2 VIT SYNJ1 ASIC2 ATP2A3 GLIS3-AS1 HTR7P1 LUZP2 CCK ATP10A BLMH OCM2 PRR27
TMEM171 KRTAP22-1 TRAF5 GRHL1 LARGE1 GABRA5 ISM1 PRKCQ BST1 NUDT6 SLC17A8 SAMD5 ASNS CPNE2 B3GLCT SPRY2 HLF CDRT15P3 XKR4 PPFIBP1 WDR1 SNAP25 SASH1 CUX1 ADAMTS2
MMD PEX11B C6orf141 ZC3H12B ADCY2 PPP3CC RASGRF2 WNT16 SMAD1 MACROD1 GPR21 LRP1B LMO3 TTC36 SOST SRD5A1 PGLYRP1 THEMIS FABP3 FDCSP PTPRT OR5M3 GUCY2C CXADR TULP4
ST6GALNAC5 TECPR1 MGC45800 FANCC FOXN1 ARMC5 PIK3C2G GRIA3 CMAS TENM3 CDH9 FOSL2 CAPNS2 LINC00207 CDH12 PRKAB2 TEX2 LRFN2 LAYN RAB2B CXADRP3 GSTA4 PALM2AKAP2 OPRK1 EFR3A
AP4S1 LOC613038 TMEM71 AK5 COMMD2 BDNF LOC388242 GZMK DLGAP2 FAP AHR NETO2 OLFM1 TESPA1 OR2T1 PRICKLE2 CNTN3 RFTN1 LOC100288911 LOC100288929 CITED1 AFMID GPD2 LGI4 NUDCD3
ELK3 RASGEF1C GSDME CHRM1 ASB13 SH3GL3 NLRC5 CETN4P STARD6 SMIM43 NKAIN2 SFTA1P TYW5 LOC441455 NGEF COX11 EFNA2 TFAP2D CPEB2 PCOLCE2 SSU72P1 MEF2A LACC1 CXCL5 SLC25A21-AS1
DPP10 RIMS4 ARL6IP5 LTBP2 POLR2F KLHDC1 ANAPC13 KRT8P45 PCDH9 EPHA5 FREM1 KRT8 KCNA3 TMEM53 TRAPPC3L FBXO40 LEMD3 ERCC4 LYRM7 ITGB6 MAPK10 PP12613 KCNV1 DRD5 CTXN3
SRSF8 ASB12 COQ10B SEMA6D RGS12 ELAVL2 TMEM239 ZC3HAV1L HTR7 LAMB2P1 RXFP1 ANKRD30BL PPM1J PLEKHG5 TSPAN13 NR2F1 UCMA GABRB2 SLC6A20 KCNIP2 SLC39A2 GALNT14 ADAMTSL3 GSG1L IFNA16
OR4A15 PCLO FUT2 LOC100132062 PGBD1 TMEM181 WNT11 POLR3GL CRIP3 VPS41 DNAH12 CCDC3 SEC14L5 HOXB13 CX3CL1 ENOX1 ATP2B1 GORASP1 CCDC73 PIWIL4 ACTA1 AMZ2P1 XKR7 LINC00442 RAB3A
FGF10 KHDC1L SYN3 DNER TRAK1 LINC00543 AGPS LOC644662 KCTD16 ADAMDEC1 XPNPEP1 GNS GPR52 CNTN4 FAM171B EIF5A PAQR7 GRM7 LBH CHRNB3 FLT4 ATP6V0E2 GLRX2 TRIR PSMG3-AS1
PRSS16 TPMT C7 SUOX ZNF396 COLGALT2 INSYN2A KCNS1 TMEM132A GRIN3A RAB4A NUDT10 VIPR1 CHRM3 GSTM3 CCDC167 NIPSNAP3A PPFIBP2 BNIP1 AMOT TDRD9 TAAR6 GABRA1 ZNF354C NTSR1
GRAP2 SOCS2 SYNPR SMIM13 ZNF862 USP17L25 PPP3R2 STK32B KALRN EPN1 PSEN2 C8orf44 GNAZ CFLAR TNP2 TSLIG3A SGSM3 BLK DRD1 R3HDM1 SLC26A4 TRIM67 PISD CDKN2B OR10G8
ARSB MEIOC LRRC69 TMEM268 GNAO1 CCSAP AOPEP IFNA1 FAM220A STRADB SLITRK5 GARIN1B LPAL2 SCD5 TUBAL3 CRIM1 LHFPL2 SMARCA2 POM121C ETFBKMT STXBP6 ENPP4 FGF2 C12orf75 C3orf62
IFRD1 SESTD1 GNAS SRPX GSX2 SAXO1 BAALC GRIP1 NIPSNAP3B HTR1A LNX1 ESPN TRIM7 CACNG2 CLASP2 MCC SAP30BP SYNJ2 NR1I2 ARHGEF3 TMED8 NEURL3 FOXJ2 PTPRK KCNT2
ENTPD6 CSMD1 PDZRN3 CHL1 L3MBTL4 BPIFA3 TRIM68 RCAN2 CHMP6 OR2W3 ZNF844 LOC440180 IL24 BDKRB1 NR1H4 ZNF556 SLC27A3 LOC400553 PCDH10 FGF13 PPM1K MRAS EPHA4 KCTD21 RABGAP1L
SH2B1 SPHAR PSMD10 KHDC1 RAB3C ZAR1L KIF13B LINC00239 FAM217B ZNF706 CMYA5 ACOT6 WFDC12 MAB21L4 VPS35 C5orf47 SERP2 CAND2 GGT8P RTL6 ANKRD23 TRPC5 LOC441052 CRACDL LGMN
MTMR9LP CRTAM DHRS1 MGAT4C YPEL2 CACNB3 RNF145 AMPH FLJ32790 LINC01011 GPR22 SERPINE3 RHOG HCRTR2 UNC5C ADO EEF1E1 CFAP46 HMGCR CPNE6 HTR2A FNDC11 TACR1 MMAB RHCG
TRAK2 AKR1C3 C17orf58 VPS50 COL12A1 TLL1 DRICH1 PCDHA3 CDH11 KCNMB3 BRCC3 REP15 ARL10 LRCH3 AP5B1 STRAP VTCN1 RAPGEF2 MMEL1 GABRB3 NT5M SLC22A10 ENDOV SLC25A47 SPRYD7
KCNA1 TMOD4 PTPDC1 SEC22C ACOT9 LCT LYSMD4 PRELID2 AKTIP SLITRK3 PFKFB2 ARFGAP1 PLEKHA7 LOC100126784 THOC7 TRIM9 PRICKLE4 DOK3 ST6GAL2 HOXA11 ARHGAP25 BICD2 AKR1C1 AADAT SPATA18
CIMAP1D RAMP2-AS1 CHD5 NOL4 CACNA1E LINC00900 PITHD1 ZCCHC18 SAP130 UBN2 RTL3 FZD9 MED24 MAP2K1 SLC2A9 B3GALNT1 LOC727930 RAP1GDS1 SLC2A3P1 SMPD4 LYZL1 HOXA6 NRBP2 SLC8A3 LINC00304
MTCH1 TOP6BL HMGN3-AS1 GTF3C1 FCF1 CEP63 PLAAT5 CELF4 APCS NORAD PAX2 MCMDC2 ASB15 ITFG1 IL38 CNDP2 CCDC62 CCNJ RAP2B ABCC9 SPATA31F3 REDIC1 ZBTB11-AS1 ALDH2 YPEL1
RAPGEF5 LOC100128416 ALOX12B SLC5A5 UBASH3B FAM219A FAM184A C2CD4C OSGIN1 DIRAS1 LOC389705 BMAL2 NDFIP2 TAS2R20 THSD7B BMPR2 TSHR SLC6A16 VENTXP1 BCS1L OCIAD2 CPNE4 DUSP3 TPM3 ARHGAP23
CD163L1 G6PC2 CAPN14 F9 FAM174A NAGLU DEFB129 ATP6V1C1 STK4 TXN GPR160 TRIM64B EZH1 OR8H1 RARB MZT2B HINT1 COL24A1 NEXN-AS1 TMPPE LDHAL6A GPM6A ERC2 SERPINB4 EAF1
LRRC74BNL SCP2 PALM3 FAM225A TIGD3 EARS2 ULK2 WDR93 STK32C SEMA4A MAB21L3 NPS OR51B5 DLGAP1 TMEM35A KIAA0408 PRKCI LINGO1 NAP1L2 RIMS1 SMTNL1 EIF4E1B SULT1A3 PCDHB1 SLC5A10
SIM1 NECAB3 PROK1 DEAF1 DHX32 DCAF8L1 IL22RA2 FUT5 TMEM198B HCP5B LOC730101 OOEP LOC340085 USP33 KLC2 IER3 NR2F2 ZNF81 PPY2P NAA40 LIPI ZNF385B STMN1 UBE2J2 C1QTNF9
TMEM38B ARIH1 CUTALP PCDHB6 INGX ASTN2 FAM171A1 PRDM12 UPRT CIART ZBTB34 STAR TMIE HPS3 TRIM23 PRKCQ-AS1 LTN1

Low expression (536):
IRF2BP2, GPRC5C, NCOR2, LDLRAD4, GADD45G, DLL1, DSEL, CFAP298, TEAD1, ENAH, PMEPA1, TSR1, STAP2, THG1L, BOC, S100A8, ESYT2, CTBP2, MAN1C1, CD86, MGC70870, DHRSX, ZBED1, NET1, PRKCA,
MGC34800, C14orf132, KIF26B, EIF5B, COL6A1, SMAD9, PROSER2, LINC02381, PATJ, ITPKA, H2AC6, XPR1, FLJ13744, KIRREL2, ITGAM, AMIGO2, ADAP2, NPEPL1, FOLH1B, FAT3, OSM, PVR, PRR16, CBX8, SLC45A4,
ALPK3, SHMT2, GLIPR2, SLC46A2, SS18, PC, COL9A2, GPCPD1, AKT2, DNAJC18, DMRTB1, RASD1, SLC5A6, ZNF488, ZFP14, TEAD2, TMEM176B, CCDC88C, BTN2A2, SIPA1L2, NCAPG, H4C6, KIZ, CASC15, AIMP1,
C1RL, URI1, NT5DC1, PMCH, EMB, FANCL, ATOSA, EFHD1, HAPLN4, COL1A2, PARP14, PTAFR, NFKB1, ZNF79, ADPGK, KCNH8, FAT2, GABRE, OAS3, MNDA, DBP, LOC100272217, SAYSD1, MRPS16, NDUFAF7,
MT1F, TYMP, GRK5, GEMIN4, FAM162A, KCNQ4, ARHGAP12, H2AC11, PELI2, OR2T27, CHKA, MND1, CD36, GBP7, CALHM2, SFRP2, BCL11A, NELL1, TOB1, FAM184B, SYNGR1, PLD2, DSG1, PLEKHG3, ALDH18A1,
VRK2, SEMA6A, HPCA, RNF212, GFRA1, DHRS9, CYP7B1, TONSL, ARHGEF19, DDX59, FILIP1, LGALS16, IRX2, FXR1, NFIX, DPY19L1, BAG3, DUSP6, IFNAR1, TARBP1, ICAM3, SNAI2, MYLK2, MED12L, ZNF438,
KLF9, CTSV, SLC44A3, TMTC4, CD52, AK2, HEY1, ADAMTS4, OFD1, COL4A2, LAP3, DDX27, GPR50-AS1, SARDH, WWC2-AS2, YBX3, CDK2AP1, SPG21, ARHGDIB, NAGS, EFNA1, KRT7, LOC100129034, RBAK, TRIB2,
CDC25A, SPATA24, CELF2, RSPH4A, VCPIP1, COL13A1, PCDHGB4, MTG1, MNAT1, RASIP1, TYW1, ZNF22-AS1, INPP4B, SLC2A5, RRM1, CFAP418, SHC4, SIK1, KIF5B, TBC1D16, FAM194C, SLC30A5, MYO3A, MRPL48, ACE2,
MPPED2, SERTAD3, CEBPD, TIFA, RPL22L1, FGFR1, BLOC1S5, ATP6AP1L, MYC, PBX3, SLC40A1, TMEM164, ATE1, INHBA, PGPEP1, OAZ2, RCCD1, UACA, TK1, SLC8B1, ZNF772, GPRIN2, JUN, ZNF516, MOB3C,
RFPL4A, H2BC26, CIITA, DHRS7B, CYTL1, SND1, PRSS12, DNAJB8, TBC1D1, SNX5, H2BC3, C1QL4, S100A9, BBIP1, NOP9, DKFZp434L192, BLM, VKORC1, CASP6, KLHL32, RANBP10, P3H2, MED28, AOAH, HERC2P4,
KNG1, H2BC9, ARHGAP11B, SMOC1, TRIM6, TPCN1, ANKRD29, GRAMD1C, C3orf70, VIPR2, CIMIP5, AKR7A2, IL1RAP, CTBP2P4, DDR2, HSF1, RAP2C, RNF114, LOC646626, RPF1, FNDC3B, SLC22A5, H2BC12, EPB41L4A, PGM2,
TGFB3, VIM, LOXL1, CASP4, ABHD6, GGACT, SDR42E1, MYOZ3, PDZRN4, HEATR1, PMPCB, FANCF, TDH, EEF1A1P9, OSMR, KDELR2, PLAU, CHRAC1, RASL12, AGPAT2, LCA5, RBP1, OLFML2A, GABPB2, LUZP1,
SORBS3, TMEM220, H2AJ, SRP14P1, LRRC75A, MOB3B, RAD23B, DNAAF1, APOBEC3D, ZNF528, COL1A1, DYNLRB2, DEPTOR, CPXM1, CFAP276, ANXA4, POLR2H, FNDC8, PDIA5, HSF2BP, POLR2J, BET1L, BTC, PSME4, DDX31,
ARAP1, MEIS2, BPI, MRAP, SAMD9L, MAP2K3, OR51Q1, MSI2, PPP6C, INF2, SH3PXD2B, TRMT10B, RADX, CD248, PCOLCE, RRBP1, SLC2A1, KAT7, OR1D5, CYP2A6, CENPW, PLEKHO2, STT3B, CPNE3, SH3TC1,
TIAM1, TBC1D2, RINL, LOC388849, MGC16275, QSER1, VDR, ZNF257, CORIN, WNK1, LAMA3, SPON2, GEN1, TRIB1, GLIS1, RGS1, ACBD6, AUTS2, FANCB, ERLIN2, SCML2, ALDH8A1, FAM199X, TEX29, IGSF6,
DNAI2, PAX9, CDK4, UBR7, SPP1, NCKAP5, RGS7, RPA4, PTX4, H2AB2, LITATS1, CMTM7, VOPP1, C21orf58, SAMD13, MFAP2, SCARF2, KRT18, SINHCAF, GRK7, ADH4, RB1, NANOG, OPLAH, HHAT,
PCSK1, H2AC16, GTF2H3, DEFA3, CLEC18A, IPPK, POU3F4, MRPL51, DENND5B, MRPL21, BARD1, MS4A8, ABCC3, MAN2A1, LAG3, APOC2, H2BC17, PDCL3, AKR7L, CLPTM1L, TEK, C22orf15, UBR5, HOXB-AS3, SLC38A2,
ZIC3, IRS1, NEFH, PIH1D2, STK40, DCDC2, MASP1, PLEK, RPA3, DCPH1, PAGR1, H2BC10, TRDMT1, CDH1, VAV1, SSH3, CD40, CD244, FAM43A, OXTR, INPP5B, MIMS2, PROK2, TREM2, H2BC13,
ZFHX3, DISP3, TLR6, CDKN1C, BST2, CCDC25, FHL5, TMEM97, GCA, ITGAX, ZNF469, DENND3, H2BC4, SCLY, PAICS, WDR12, RAB25, HLA-DMB, RAB27A, POLR2J4, AMPD3, KRT72, EML4, LINC01249, GMEB2,
MAP7D3, FAM8A1, PDCL2, NEURL2, DENND5A, THBS2, TMEM223, H4C5, OTX2, PAG1, DACT2, INSM2, TAMALIN, BTBD7, MIR9-3HG, ZNF710, MBNL3, MYL4, COL2A1, H2AC8, KIF4A, FNDC5, FOXP4, MYL5, CGAS,
NCAPD3, TTC23L, KRTAP5-5, MKS1, ABTB1, JUND, FOXJ1, LOC100240735, RPP38, DIP2B, FRK, CD68, MYT1, GATA4, GDF10, PIGG, SDR16C5, UNC5B, IER5, POLE3, RNF213, GNAT1, LINC01587, PRAMEF1, CAPG,
MYH15, LRRC32, CHD7, EMP3, CDC45, PRKD2, TNFRSF1A, MRPL32, RERGL, SMAD6, TSTD2

Set: ventral claustrum
